Organism: Homo sapiens
Source: Enrichr library Orphanet Augmented 2021
Set type: genes associated with a disease
Resource: http://www.orphadata.org/

Genes (101):
- ACAP2 (ArfGAP with coiled-coil, ankyrin repeat and PH domains 2)
- AGTPBP1 (ATP/GTP binding carboxypeptidase 1)
- AKAP13 (A-kinase anchoring protein 13)
- ANKRD44 (ankyrin repeat domain 44)
- APAF1 (apoptotic peptidase activating factor 1)
- ARID4A (AT-rich interaction domain 4A)
- ARID4B (AT-rich interaction domain 4B)
- ATAD2B (ATPase family AAA domain containing 2B)
- ATM (ATM serine/threonine kinase)
- ATP11B (ATPase phospholipid transporting 11B (putative))
- ATXN7 (ataxin 7)
- BIRC6 (baculoviral IAP repeat containing 6)
- BLTP1 (bridge-like lipid transfer protein family member 1)
- BOD1L1 (biorientation of chromosomes in cell division 1 like 1)
- BRD10 (bromodomain containing 10)
- BRWD3 (bromodomain and WD repeat domain containing 3)
- CDK13 (cyclin dependent kinase 13)
- CENPC (centromere protein C)
- CEP120 (centrosomal protein 120)
- CEP192 (centrosomal protein 192)
- CEP350 (centrosomal protein 350)
- CEP85L (centrosomal protein 85L)
- CNOT6L (CCR4-NOT transcription complex subunit 6 like)
- CNTRL (centriolin)
- DDHD1 (DDHD domain containing 1)
- DDX6 (DEAD-box helicase 6)
- DENND4A (DENN domain containing 4A)
- DICER1 (dicer 1, ribonuclease III)
- DOCK10 (dedicator of cytokinesis 10)
- DOCK11 (dedicator of cytokinesis 11)
- DPP8 (dipeptidyl peptidase 8)
- ERBIN (erbb2 interacting protein)
- FAM13B (family with sequence similarity 13 member B)
- FCHSD2 (FCH and double SH3 domains 2)
- FRYL (FRY like transcription coactivator)
- GIT2 (GIT ArfGAP 2)
- GPATCH2L (G-patch domain containing 2 like)
- HEATR5B (HEAT repeat containing 5B)
- HELZ (helicase with zinc finger)
- HERC1 (HECT and RLD domain containing E3 ubiquitin protein ligase family member 1)
- INPP4A (inositol polyphosphate-4-phosphatase type I A)
- ITSN2 (intersectin 2)
- KAT6A (lysine acetyltransferase 6A)
- KDM5A (lysine demethylase 5A)
- LNPEP (leucyl and cystinyl aminopeptidase)
- LRRC37A4P (leucine rich repeat containing 37 member A4, pseudogene)
- LYST (lysosomal trafficking regulator)
- MAP3K2 (mitogen-activated protein kinase kinase kinase 2)
- MARF1 (meiosis regulator and mRNA stability factor 1)
- MBNL1 (muscleblind like splicing regulator 1)
- MORC3 (MORC family CW-type zinc finger 3)
- MYCBP2 (MYC binding protein 2)
- MYO5A (myosin VA)
- NIN (ninein)
- NIPBL (NIPBL cohesin loading factor)
- NPAT (nuclear protein, coactivator of histone transcription)
- OSBPL8 (oxysterol binding protein like 8)
- PCF11 (PCF11 cleavage and polyadenylation factor subunit)
- PCNX1 (pecanex 1)
- PHC3 (polyhomeotic homolog 3)
- PHF20L1 (PHD finger protein 20 like 1)
- PHF3 (PHD finger protein 3)
- PIKFYVE (phosphoinositide kinase, FYVE-type zinc finger containing)
- PPP1R12A (protein phosphatase 1 regulatory subunit 12A)
- RAPGEF6 (Rap guanine nucleotide exchange factor 6)
- RASA2 (RAS p21 protein activator 2)
- RC3H1 (ring finger and CCCH-type domains 1)
- RICTOR (RPTOR independent companion of MTOR complex 2)
- RNF169 (ring finger protein 169)
- ROCK1 (Rho associated coiled-coil containing protein kinase 1)
- SCAF11 (SR-related CTD associated factor 11)
- SCLT1 (sodium channel and clathrin linker 1)
- SETD2 (SET domain containing 2, histone lysine methyltransferase)
- SETX (senataxin)
- SLC12A6 (solute carrier family 12 member 6)
- SMCHD1 (structural maintenance of chromosomes flexible hinge domain containing 1)
- SMG1 (SMG1 nonsense mediated mRNA decay associated PI3K related kinase)
- SOS2 (SOS Ras/Rho guanine nucleotide exchange factor 2)
- SPG11 (SPG11 vesicle trafficking associated, spatacsin)
- SSH2 (slingshot protein phosphatase 2)
- STK4 (serine/threonine kinase 4)
- TASOR (transcription activation suppressor)
- TET2 (tet methylcytosine dioxygenase 2)
- TRIP12 (thyroid hormone receptor interactor 12)
- TUT7 (terminal uridylyl transferase 7)
- UBR2 (ubiquitin protein ligase E3 component n-recognin 2)
- USF3 (upstream transcription factor family member 3)
- USP15 (ubiquitin specific peptidase 15)
- USP34 (ubiquitin specific peptidase 34)
- VCPIP1 (valosin containing protein interacting protein 1)
- VPS13B (vacuolar protein sorting 13 homolog B)
- VPS13C (vacuolar protein sorting 13 homolog C)
- WAPL (WAPL cohesin release factor)
- WASHC4 (WASH complex subunit 4)
- WDR7 (WD repeat domain 7)
- XRN1 (5'-3' exoribonuclease 1)
- ZBTB37 (zinc finger and BTB domain containing 37)
- ZFC3H1 (zinc finger C3H1-type containing)
- ZNF148 (zinc finger protein 148)
- ZNF236 (zinc finger protein 236)
- ZNF407 (zinc finger protein 407)

Gene list: Microcephalic primordial dwarfism, Dauber type ORPHA:319675
